# cohesin unloader activity

Organism: Bos taurus
Source: Gene Ontology annotations
Aspect: molecular function
Evidence codes: IBA biological aspect of ancestor

Facilitating a conformational change to unload a cohesin complex from sister chromatids.

Genes annotated directly (2):
- PDS5A (PDS5 cohesin associated factor A): enables, IBA
- PDS5B (PDS5 cohesin associated factor B): enables, IBA

Identifier: GO:0140670
Synonyms: cohesin unloading activity
Parent terms: is a catalytic activity, acting on DNA
